# hsa-let-7a-5p

Organism: Homo sapiens
Source: ENCORI (starBase), predicted sites supported by Argonaute CLIP-seq

Targets (1802):
A1CF, AAGAB, AAK1, AASDHPPT, ABCA2, ABCA3, ABCC10, ABCC2, ABCC5, ABHD14B, ABHD17C, ABHD18, ABHD2, ABL2, ABRAXAS2, ABT1, AC004080.3, AC004687.2, AC004805.1, AC012184.2, AC012213.5, AC013489.1, AC018523.2, AC022400.5, AC048338.1,
AC048338.2, AC068547.1, AC068580.4, AC068946.2, AC069544.1, AC104581.2, AC113554.1, AC132217.2, AC244197.3, ACAD9, ACAP3, ACE, ACER2, ACER3, ACP1, ACP3, ACTA1, ACTB, ACVR1B, ACVR1C, ACVR2A, ACVR2B, ADA, ADAM11, ADAM15,
ADAMTS1, ADAMTS19, ADAMTS4, ADAMTS5, ADARB1, ADCY9, ADD2, ADGRG1, ADGRL4, ADIPOR2, ADM, ADM2, ADRB1, ADRB2, ADRB3, AEN, AFDN, AFF4, AGL, AGO1, AGO3, AGO4, AHCTF1, AHCYL2, AIDA,
AIFM1, AIMP1, AKNA, AKT2, AL031708.1, AL121758.1, AL136295.4, AL160269.1, AL355312.5, AL592490.1, ALDH1L2, ALDOC, ALG3, AMD1, AMMECR1L, AMOT, ANGPTL2, ANKFY1, ANKRA2, ANKRD13C, ANKRD46, ANKRD49, ANKRD52, ANKS1A, ANO6,
ANO7, ANP32E, AP1S1, AP3M1, AP3S2, APBB3, APC2, APH1A, API5, APPBP2, ARCN1, AREL1, ARFGEF2, ARHGAP12, ARHGAP18, ARHGAP19, ARHGAP20, ARHGAP28, ARHGAP33, ARHGAP8, ARHGEF12, ARHGEF39, ARHGEF7, ARID1A, ARID1B,
ARID3A, ARID3B, ARIH1, ARK2C, ARL4D, ARL5A, ARL5B, ARPC2, ARPIN-AP3S2, ARPP19, ARPP21, ARRDC4, ASAP1, ASAP2, ASCC3, ASH1L, ASIC1, ASPNAT, ATF3, ATF7IP, ATG10, ATG9A, ATL2, ATOSA, ATOSB,
ATP13A3, ATP2A2, ATP2B1, ATP2B3, ATP2B4, ATP5MC2, ATP5MJ, ATP6V1B2, ATP6V1C1, ATP6V1D, ATP6V1F, ATP6V1G1, ATP7B, ATP8A2, ATPAF1, ATR, ATXN1L, ATXN7, ATXN7L3, ATXN7L3B, AURKA, AURKB, AXIN2, B3GNT5, B4GAT1,
BACE2, BACH1, BBX, BCAM, BCAP29, BCCIP, BCL2L2, BCL9, BCL9L, BEGAIN, BEND4, BIN3, BIRC3, BLOC1S1, BLOC1S4, BLOC1S6, BMP5, BMPR1A, BPNT2, BRAF, BRCA2, BRCC3, BRD3, BRD4, BRF2,
BRMS1L, BRWD1, BRWD3, BSDC1, BTBD3, BTF3L4, BTG2, BTN2A1, BUD23, BZW1, BZW2, C11orf86, C18orf21, C19orf12, C19orf47, C19orf53, C1orf21, C2orf68, C3orf38, C3orf52, C6orf120, C6orf141, C8orf58, CACFD1, CACNA2D1,
CADM2, CALCOCO2, CALD1, CALM1, CALU, CAMKV, CANT1, CAP2, CAPN15, CARM1, CARNMT1, CASP3, CBARP, CBFA2T3, CBL, CBR4, CBX2, CBX5, CCDC25, CCDC71L, CCL22, CCL7, CCND1, CCND2, CCNE2,
CCNF, CCNJ, CCNY, CCNYL1, CCR7, CCSAP, CCSER1, CCT2, CD164, CD200R1, CD276, CD44, CD46, CD59, CD74, CD80, CDC23, CDC25A, CDC25B, CDC34, CDC42EP3, CDC42SE1, CDC50A, CDC6, CDCA7L,
CDCA8, CDCP1, CDH1, CDIN1, CDK16, CDK6, CDK8, CDKN1A, CDV3, CEBPD, CECR2, CELF1, CEMIP2, CENPK, CEP120, CEP290, CEP55, CEP57, CEP85L, CERCAM, CERS2, CFL2, CGN, CHAC2, CHD3,
CHD4, CHD7, CHD9, CHIC1, CHM, CHRAC1, CHRND, CHST3, CHTOP, CHUK, CHURC1, CIAO1, CISH, CLASP1, CLCN5, CLCN6, CLCN7, CLDN1, CLDN12, CLIC4, CLINT1, CLOCK, CLP1, CLPX, CLUH,
CLVS2, CMAS, CMTM6, CNIH1, CNOT11, CNOT2, CNOT4, CNOT6, CNTNAP1, CNTRL, COG5, COIL, COL15A1, COL1A1, COL1A2, COL24A1, COL3A1, COL4A1, COL4A2, COL4A5, COL4A6, COL5A2, COL6A3, COLGALT1, COPB1,
COQ7, COX10, CPA4, CPEB2, CPEB3, CPEB4, CPNE3, CPOX, CPSF1, CRAMP1, CREB3L2, CREBRF, CREM, CRK, CRTAP, CRY2, CS, CSNK1E, CSNK1G1, CSNK2A1, CSRNP3, CTDSPL2, CTNND2, CTNS, CTPS1,
CTPS2, CTSA, CTSB, CTSL, CTTNBP2, CUX1, CXCL8, CYP2R1, CYP2U1, CYTH3, DAB1, DAPK1, DAPP1, DARS2, DAZAP2, DCAF15, DCBLD2, DCPH1, DCUN1D2, DDHD1, DDI2, DDN, DDOST, DDX19A, DDX19B,
DDX3X, DEDD, DEF8, DENND11, DENND5B, DET1, DHTKD1, DIABLO, DIAPH2, DICER1, DIMT1, DIP2A, DKK3, DLC1, DLST, DMD, DMTF1, DNAAF9, DNAJA2, DNAJB1, DNAJB11, DNAJB14, DNAJB9, DNAJC1, DNMBP,
DNMT3A, DNTTIP2, DOCK1, DOCK10, DOCK4, DOCK5, DOK3, DOP1A, DORIP1, DOT1L, DPAGT1, DPH1, DPH3, DPY19L4, DRAM1, DST, DTX2, DUS4L-BCAP29, DUSP1, DUSP16, DUSP2, DUSP3, DUSP4, DUSP6, DUSP7,
DUSP9, DYRK1A, DYRK2, DZIP1, E2F2, E2F5, E2F6, E2F7, ECHDC1, EDA, EDEM3, EDN1, EEA1, EEF2K, EFCAB14, EFHD2, EFNB3, EGLN2, EGLN3, EHBP1, EHF, EIF1AD, EIF1AX, EIF2S3, EIF3J,
EIF4EBP1, EIF4EBP2, EIF4G2, EIF5B, ELAVL3, ELF4, ELK4, ELOVL4, EMB, ENDOD1, ENSA, ENTPD7, ENTREP3, EOGT, EPHA4, EPN2, ERC1, ERCC6, ERF, ERGIC1, ERGIC2, ERH, ERO1A, ERP29, ERRFI1,
ESPL1, ESRP2, ETNK1, ETV3, EXOC5, EYA3, FADS2, FADS3, FAM135A, FAM217B, FAM219A, FAM219B, FAM222B, FAM234B, FAM3C, FAM43A, FAM78A, FANCL, FARP1, FAS, FASTK, FBXL12, FBXL16, FBXO22, FBXO32,
FBXO45, FBXW2, FEN1, FERRY3, FGD6, FGF5, FGFR1, FGR, FHIP2A, FIGN, FIGNL2, FKBP10, FKBP3, FKTN, FLNA, FLRT2, FNDC3A, FNDC3B, FNIP1, FNIP2, FNTB, FOS, FOXN3, FOXP1, FOXP2,
FOXRED1, FRAT2, FRS2, FUS, FUT8, FUT9, FXYD5, FZD3, FZD4, G3BP1, GALC, GALNT1, GALNT10, GALNT2, GAN, GANAB, GAS7, GATM, GBP1, GDA, GDAP1, GDAP2, GDF6, GEMIN7, GFOD1,
GFPT1, GGA2, GGA3, GHR, GIPC1, GIT2, GJC1, GLB1, GLO1, GLS, GLUL, GLYR1, GMNN, GMPPA, GNA13, GNB4, GNG5, GNPTAB, GOLGA4, GOLGA5, GOLGA7, GOLGA8A, GOLT1B, GOPC, GPAT3,
GPAT4, GPATCH8, GPN1, GPR107, GPR137, GPR137B, GPR157, GPR63, GPX7, GPX8, GRAMD1B, GRB10, GREB1L, GRHL2, GRIN3A, GRK3, GRPEL2, GSE1, GTF2B, GTPBP2, GXYLT1, GYG2, GYS1, H2AC15, H2AZ2,
H6PD, HABP4, HAND1, HAND2, HAS2, HCFC2, HDLBP, HEATR3, HECTD4, HEG1, HELLS, HELZ, HIC1, HIC2, HIF1AN, HIP1, HIPK2, HMGA1, HMGA2, HMGCR, HMGCS1, HMGXB4, HMMR, HNRNPC, HNRNPF,
HOMER1, HOMER2, HOMEZ, HOOK1, HOXA1, HOXA10, HOXA9, HOXB13, HOXB4, HOXB7, HOXC10, HOXC11, HOXD1, HS2ST1, HSPB7, HTD2, HYCC1, HYOU1, ICMT, IDH2, IDS, IFI44L, IFITM10, IFNLR1, IFT54,
IFT80, IGDCC3, IGDCC4, IGF1R, IGF2, IGF2BP1, IGF2BP2, IGF2BP3, IGSF3, IKZF2, IL6R, ILRUN, IMPACT, IMPDH1, INO80, INO80B-WBP1, INO80D, INPP5A, INPP5B, INSR, INTS2, INTS6L, IP6K2, IPO4, IPO9,
IQANK1, IQCB1, IQCJ-SCHIP1, IQGAP3, IRAK2, IRF4, IRGQ, IRS2, ISCA2, ISL1, ISLR, ITGA1, ITGA2, ITGAV, ITGB3, ITGB8, ITPRID2, JAM3, JCAD, JOSD1, JUNB, KAT6A, KATNAL1, KBTBD6, KCMF1,
KCNC1, KCNC4, KCNJ11, KCNK6, KCTD10, KCTD15, KCTD2, KCTD21, KDM3A, KDM5B, KDM6B, KGD4, KHNYN, KIAA0319L, KIAA0930, KIAA1549L, KIF21B, KIF2A, KIF3C, KIFC2, KLF9, KLHDC3, KLHL15, KLHL24, KLHL36,
KLHL9, KLK6, KMT2D, KPNA1, KPNA4, KPNA5, KRAS, KREMEN1, L2HGDH, LAMA1, LAMC1, LAMP2, LARP1, LARP4, LARP4B, LASP1, LATS2, LBH, LBR, LCOR, LDB3, LDLR, LEPROT, LEPROTL1, LETM1,
LGR4, LHFPL2, LIFR, LIMD1, LIMD2, LIMK2, LIN28B, LINGO1, LIPH, LIPT2, LMNB1, LNPK, LNX1, LONRF2, LOXL3, LPGAT1, LRFN4, LRIG2, LRIG3, LRP11, LRRC1, LRRC10, LRRC17, LRRC20, LRRC23,
LRRC3, LRRC41, LRRC59, LRRC8B, LRRFIP1, LSM11, LSM6, LTAP1, LTBP2, LTN1, LYN, LYPD3, LYVE1, LZTS3, MACF1, MACIR, MAD2L1, MAN2A1, MAN2A2, MANEAL, MAP1B, MAP3K1, MAP3K3, MAP3K4, MAP4K3,
MAP4K4, MAPK1, MAPK11, MAPK6, MAPK8IP1, MAPKAP1, MAPRE1, MARCHF7, MARCKS, MARCKSL1, MARK3, MARS1, MARS2, MATCAP1, MATR3, MBD2, MBD6, MBOAT2, MBTPS2, MCCC2, MCFD2, MDFI, MDM4, MEAK7, MED1,
MED10, MED13L, MED24, MED28, MED6, MED8, MEF2D, MEGF8, MEIS2, MEST, METTL16, METTL9, MEX3A, MEX3D, MFAP3L, MFHAS1, MFNG, MFSD12, MFSD8, MGA, MGAT4A, MGAT4C, MGLL, MGME1, MIB1,
MIDEAS, MIDN, MIEF1, MIER1, MIER2, MIER3, MINK1, MIOS, MKLN1, MLLT10, MLLT11, MLXIP, MLYCD, MMACHC, MMD, MMGT1, MMP1, MMS22L, MNT, MOAP1, MOB4, MOCS3, MOGS, MON2, MOSMO,
MPDZ, MPPED1, MPST, MRPS25, MRPS34, MRPS6, MRTFB, MSANTD4, MSH6, MSI2, MSN, MTCH1, MTDH, MTF2, MTFR1, MTFR1L, MTHFD2, MTMR14, MTMR2, MTMR4, MTTP, MTUS1, MTX3, MXD1, MYCBP2,
MYCL, MYCN, MYH10, MYO19, MYOF, MYORG, MZT2B, NAA15, NAA20, NAA30, NAA40, NAB1, NAP1L1, NAPEPLD, NAT14, NCAM2, NCLN, NCOA3, NCOA4, NCOR1, NCSTN, NDFIP2, NDST2, NECTIN2, NECTIN3,
NEDD4, NEDD4L, NEK4, NEK7, NEK9, NEMP1, NEO1, NFAT5, NHLRC2, NHLRC3, NID2, NIPA1, NKAPD1, NKIRAS2, NLK, NLN, NME4, NME6, NMNAT2, NOC3L, NOL4L, NOP9, NPEPL1, NPHP3, NPTX1,
NQO1, NR1D2, NR4A1, NR6A1, NRARP, NRAS, NRCAM, NRP2, NRTN, NSD1, NSD3, NT5C3B, NT5DC3, NTN4, NUMBL, NUP155, NUP160, NUP98, NXPH1, OCRL, OGG1, OLR1, OMG, ONECUT2, ONECUT3,
OPA1, OPA3, OSBP2, OSBPL2, OSBPL3, OSBPL9, OSMR, OTUD3, OTUD4, OTULIN, OVCA2, OXA1L, OXCT1, P4HA2, PABPC3, PACRGL, PACS1, PAFAH2, PAG1, PAK6, PALD1, PALLD, PAPPA, PAPSS2, PAQR3,
PARD6B, PARD6G, PARM1, PARP14, PARP9, PARS2, PATL1, PBRM1, PBX1, PBX3, PCBP4, PCDH20, PCGF3, PCLAF, PCNA, PCNP, PCNX1, PCTP, PCYOX1, PCYOX1L, PDCD11, PDCD4, PDE12, PDE2A, PDE4B,
PDE4DIP, PDGFB, PDHB, PDIA3, PDLIM4, PDLIM5, PDLIM7, PDP2, PDPR, PDSS1, PDZD8, PEG10, PEX11B, PFKFB3, PFKFB4, PGAP2, PGAP3, PGAP6, PGM2L1, PGM3, PGR, PGRMC1, PGS1, PHACTR2, PHACTR4,
PHC3, PHF8, PHLDB2, PHLPP2, PHTF2, PHYHIP, PI4K2B, PIAS4, PIEZO2, PIGA, PIGN, PIGU, PIK3IP1, PITPNM3, PKD1, PKIA, PKN2, PKN3, PLA2G15, PLA2G3, PLAGL2, PLCB2, PLD3, PLEKHA3, PLEKHA8,
PLEKHG4, PLEKHG6, PLEKHH1, PLEKHO1, PLPP6, PLSCR3, PLXNA1, PLXNC1, PLXND1, PM20D2, PMAIP1, PMF1, PMP22, PNKD, PNN, PNP, PNPLA3, POFUT4, POGZ, POLD3, POLE, POLL, POLQ, POLR2D, POLR3A,
POLR3D, POM121, POM121C, PORCN, POU2AF1, POU2F1, PPARGC1B, PPAT, PPIL2, PPIL4, PPP1R15B, PPP1R16B, PPP1R2, PPP2R2A, PPP2R5C, PPP3CA, PPP3R1, PPP4C, PPTC7, PRDM1, PRDM2, PREPL, PREX1, PRKAA2, PRKAB2,
PRKAR2A, PRKCE, PRKD3, PRLR, PRMT2IP, PRNP, PRPF38B, PRPF39, PRPF8, PRR13, PRR14L, PRR22, PRR5-ARHGAP8, PRRC2C, PRRX1, PRSS22, PRTG, PSD3, PSENEN, PSKH1, PSMB2, PSMD11, PSME3, PSME4, PTAR1,
PTBP2, PTCH1, PTCHD1, PTCHD4, PTGS2, PTPRD, PTPRU, PUDP, PURB, PURG, PUS7L, PVR, PXDN, PXMP4, PYGO2, QARS1, RAB11FIP4, RAB22A, RAB25, RAB39A, RAB3GAP2, RAB3IP, RAB40B, RAB40C, RAB8B,
RABEP1, RAC1, RAD9A, RALB, RALGAPB, RALY, RAMAC, RANBP17, RANBP2, RAP2C, RAPGEF5, RASGRP1, RASSF3, RASSF8, RB1, RB1CC1, RBFOX2, RBM12B, RBM19, RBM38, RBMS1, RBMS2, RBPMS, RBSN, RDH10,
RDX, REEP3, REEP4, REL, RELL1, REPIN1, RETREG3, REV3L, RFC1, RFFL, RFWD3, RFX6, RGMA, RGS16, RHOBTB3, RHPN2, RICTOR, RIF1, RIMOC1, RIOK3, RIPK2, RMI2, RND3, RNF114, RNF122,
RNF13, RNF139, RNF144B, RNF170, RNF20, RNF213, RNF217, RNF38, RNF44, RNF7, RNFT1, RNMT, ROCK1, RORC, RPH3A, RPIA, RPL14, RPL22L1, RPL23A, RPP14, RPRD1A, RPS6KA2, RPS6KA3, RPS6KB2, RPUSD2,
RPUSD3, RRM2, RRN3, RRP1B, RSKR, RTCA, RTKN, RTL10, RTTN, RUFY2, RUFY3, RUNX1T1, S100PBP, SACK1G, SAE1, SALL1, SALL4, SAMD12, SAMTOR, SARAF, SARM1, SASS6, SBNO1, SCAMP5, SCD,
SCHIP1, SCML1, SCML2, SCN2B, SCN3B, SCN8A, SCYL3, SDC3, SDE2, SEC11A, SEC14L1, SEC14L5, SEC24C, SECISBP2L, SELENON, SELENOT, SEMA4C, SENP2, SENP5, SEPTIN8, SERINC1, SERPINB9, SESN2, SESN3, SESTD1,
SETD7, SETDB1, SETX, SEZ6L, SF3A3, SFMBT1, SFSWAP, SFT2D3, SFXN2, SH3BGRL2, SH3TC1, SHC1, SHISA5, SIK1, SIMC1, SIRAL2, SIRT5, SIX4, SKIL, SLAMF6, SLC10A7, SLC11A2, SLC12A5, SLC12A9, SLC16A14,
SLC16A4, SLC16A9, SLC1A4, SLC20A1, SLC22A23, SLC25A12, SLC25A23, SLC25A24, SLC25A32, SLC25A4, SLC25A40, SLC27A3, SLC2A12, SLC2A3, SLC30A1, SLC30A4, SLC30A6, SLC30A7, SLC31A1, SLC31A2, SLC35A2, SLC35B4, SLC35D2, SLC35D4, SLC35F5,
SLC35G1, SLC37A3, SLC37A4, SLC38A1, SLC38A9, SLC41A1, SLC41A2, SLC45A4, SLC48A1, SLC4A7, SLC52A3, SLC5A6, SLC60A1, SLC60A2, SLC66A1, SLC6A1, SLC6A15, SLC6A8, SLC7A11, SLC7A6, SLCO1A2, SLCO5A1, SLF2, SLK, SLMAP,
SLX1A, SLX1B, SMAD6, SMAP1, SMAP2, SMARCA1, SMARCAD1, SMARCC1, SMARCD1, SMC1A, SMCR8, SMG1, SMIM12, SMIM13, SMIM3, SMIM8, SMOC1, SMUG1, SMYD4, SNAP23, SNRNP200, SNX1, SNX10, SNX11, SNX16,
SNX25, SNX27, SNX30, SNX5, SOAT1, SOBP, SOCS1, SOCS3, SOCS4, SOCS6, SOCS7, SORBS1, SORT1, SOWAHA, SOWAHC, SOX13, SP1, SPATA13, SPATA2, SPCS3, SPIN1, SPINDOC, SPON2, SPOPL, SPPL2B,
SPRED2, SPRING1, SPRYD4, SPRYD7, SPTBN1, SPTSSB, SRD5A1, SRD5A3, SREBF2, SREK1, SREK1IP1, SRGN, SRL, SRP68, SRXN1, SSH1, SSX2IP, ST13, ST3GAL1, ST3GAL4, ST7, STARD13, STARD3NL, STARD4, STARD7,
STAT2, STAT3, STAU1, STEAP2, STEAP3, STIMATE, STING1, STK24, STK26, STK4, STK40, STOX2, STRBP, STX16-NPEPL1, STX17, STX3, STX6, STYX, SUB1, SUCLG2, SUCO, SUDS3, SUGT1, SULF2, SUOX,
SUPT4H1, SUPT5H, SURF4, SUSD6, SUV39H1, SUV39H2, SYNCRIP, SYNJ1, SYNJ2BP, SYNPO2L, SYT1, SYT7, SZRD1, TAB2, TAB3, TADA1, TADA2B, TAF5, TAF9B, TAOK1, TARBP2, TBC1D12, TBC1D13, TBC1D9B, TBKBP1,
TBX5, TCEAL8, TCF4, TDP1, TECPR2, TENT2, TET2, TET3, TEX261, TFAP2A, TFPI, TFRC, TGFBR1, TGFBR2, TGFBR3, TGM2, TGOLN2, THBS1, THEM4, THEM6, THRA, TIA1, TIMM17B, TK1, TK2,
TLCD3A, TLN1, TLNRD1, TLR4, TMA16, TMC7, TMCO6, TMED10, TMED4, TMED5, TMEM121B, TMEM135, TMEM138, TMEM143, TMEM161B, TMEM165, TMEM167A, TMEM255A, TMEM256-PLSCR3, TMEM41A, TMEM41B, TMEM64, TMEM65, TMOD2, TMPO,
TMPPE, TMPRSS2, TMTC3, TMX3, TNFAIP3, TNFRSF1B, TNFSF10, TNFSF9, TNKS, TNRC6A, TNRC6B, TOB2, TOLLIP, TOM1L2, TOMM20, TOPBP1, TOR1AIP2, TP53, TP53I11, TP53INP1, TP53INP2, TPP1, TPPP, TRABD, TRAF6,
TRAM2, TRANK1, TRAPPC1, TRAPPC10, TRIB1, TRIB2, TRIM13, TRIM32, TRIM33, TRIM37, TRIM41, TRIM5, TRIM65, TRIM71, TRIM9, TRPM4, TRRAP, TRUB1, TSC1, TSC22D2, TSC22D3, TSPAN18, TSPAN3, TST, TTC17,
TTL, TTLL11, TTLL4, TTLL5, TTYH3, TUBB4A, TUBGCP3, TULP4, TUSC2, TWSG1, TXLNA, TXLNG, UBE2B, UBE2D3, UBE2G2, UBE2O, UBE2R2, UBE4B, UBFD1, UBOX5, UBTD2, UBXN2B, UBXN8, UFL1, UFM1,
UGCG, UGGT1, UHRF1, ULK2, ULK3, UNC13C, UNC5A, UQCC2, USO1, USP10, USP12, USP21, USP24, USP38, USP44, USP47, USP9X, UST, UTP25, UTRN, UTY, VAMP3, VAPA, VASH2, VAV2,
VAV3, VCF1, VCL, VEZT, VGLL3, VOPP1, VPS13B, VPS25, VPS26A, VPS33A, VPS37B, VSIG10, WAPL, WASHC4, WASL, WBP1, WBP2, WDFY3, WDR37, WDR41, WDR47, WDR48, WDR6, WDR73, WIPF2,
WIPI1, WIPI2, WNT2B, WNT9A, XIAP, XK, XKR7, XKR8, XPNPEP1, XPO6, XPOT, XRN1, XYLT2, YAF2, YAP1, YEATS2, YIPF3, YOD1, YTHDF3, YWHAE, YY1, ZBTB10, ZBTB16, ZBTB24, ZBTB26,
ZBTB34, ZBTB37, ZBTB39, ZBTB5, ZBTB6, ZC3H6, ZC3HAV1, ZCCHC10, ZCCHC24, ZCCHC3, ZCCHC9, ZDHHC16, ZDHHC9, ZFHX2, ZFHX4, ZFP36, ZFP36L1, ZFP37, ZFP91, ZFYVE16, ZFYVE26, ZKSCAN8, ZMYM2, ZNF10, ZNF155,
ZNF17, ZNF197, ZNF200, ZNF202, ZNF24, ZNF254, ZNF257, ZNF264, ZNF275, ZNF276, ZNF28, ZNF280B, ZNF318, ZNF341, ZNF343, ZNF354B, ZNF451, ZNF462, ZNF473, ZNF507, ZNF512B, ZNF516, ZNF518A, ZNF526, ZNF543,
ZNF566, ZNF585A, ZNF587, ZNF609, ZNF618, ZNF620, ZNF623, ZNF641, ZNF644, ZNF652, ZNF655, ZNF689, ZNF697, ZNF70, ZNF704, ZNF710, ZNF740, ZNF792, ZNF823, ZNF862, ZNF91, ZNRF3, ZSCAN25, ZSCAN9, ZSWIM4,
ZSWIM6, ZYG11B
